microRNA set: phosphate ion binding (GO:0042301)
Species: Mus musculus
Database: miEAA, GO Annotations indirect mature

microRNAs (33):
mmu-let-7b-5p, mmu-miR-124-3p, mmu-miR-129-5p, mmu-miR-135a-2-3p, mmu-miR-15a-5p, mmu-miR-199a-3p, mmu-miR-199b-3p, mmu-miR-19b-3p, mmu-miR-223-3p, mmu-miR-26a-5p, mmu-miR-291b-3p, mmu-miR-297b-3p, mmu-miR-301b-3p, mmu-miR-3100-3p, mmu-miR-324-3p, mmu-miR-335-3p, mmu-miR-342-3p, mmu-miR-3473c, mmu-miR-34b-5p, mmu-miR-377-3p, mmu-miR-466a-3p, mmu-miR-466d-3p, mmu-miR-466e-3p, mmu-miR-466n-3p, mmu-miR-467g,
mmu-miR-5101, mmu-miR-542-3p, mmu-miR-669b-5p, mmu-miR-669f-3p, mmu-miR-669m-3p, mmu-miR-758-3p, mmu-miR-875-3p, mmu-miR-9-5p
